Organism: Homo sapiens
Source: miEAA, GO Annotations indirect mature

microRNAs (94):
- hsa-let-7a-3p
- hsa-let-7b-3p
- hsa-let-7f-1-3p
- hsa-let-7f-2-3p
- hsa-miR-10a-5p
- hsa-miR-1185-1-3p
- hsa-miR-1185-2-3p
- hsa-miR-1224-5p
- hsa-miR-1226-3p
- hsa-miR-1244
- hsa-miR-1304-5p
- hsa-miR-140-5p
- hsa-miR-142-3p
- hsa-miR-145-5p
- hsa-miR-152-5p
- hsa-miR-155-5p
- hsa-miR-15a-5p
- hsa-miR-15b-5p
- hsa-miR-16-2-3p
- hsa-miR-16-5p
- hsa-miR-181a-5p
- hsa-miR-182-3p
- hsa-miR-187-5p
- hsa-miR-193b-3p
- hsa-miR-195-3p
- hsa-miR-195-5p
- hsa-miR-204-5p
- hsa-miR-211-5p
- hsa-miR-2355-5p
- hsa-miR-3123
- hsa-miR-3136-5p
- hsa-miR-3156-3p
- hsa-miR-3179
- hsa-miR-325
- hsa-miR-329-3p
- hsa-miR-335-5p
- hsa-miR-342-5p
- hsa-miR-34a-5p
- hsa-miR-3611
- hsa-miR-362-3p
- hsa-miR-3679-3p
- hsa-miR-3915
- hsa-miR-3919
- hsa-miR-3928-3p
- hsa-miR-3940-3p
- hsa-miR-3941
- hsa-miR-424-5p
- hsa-miR-4268
- hsa-miR-4287
- hsa-miR-4301
- hsa-miR-4439
- hsa-miR-4476
- hsa-miR-452-5p
- hsa-miR-4533
- hsa-miR-4652-3p
- hsa-miR-4676-3p
- hsa-miR-4685-3p
- hsa-miR-4689
- hsa-miR-4733-5p
- hsa-miR-4789-5p
- hsa-miR-4802-3p
- hsa-miR-497-5p
- hsa-miR-5002-5p
- hsa-miR-5193
- hsa-miR-548ao-5p
- hsa-miR-548ax
- hsa-miR-5585-5p
- hsa-miR-597-3p
- hsa-miR-603
- hsa-miR-615-3p
- hsa-miR-621
- hsa-miR-628-3p
- hsa-miR-648
- hsa-miR-660-3p
- hsa-miR-6749-3p
- hsa-miR-6757-3p
- hsa-miR-6760-5p
- hsa-miR-6793-3p
- hsa-miR-6832-3p
- hsa-miR-6838-5p
- hsa-miR-6858-5p
- hsa-miR-6864-5p
- hsa-miR-6876-5p
- hsa-miR-6878-5p
- hsa-miR-7-5p
- hsa-miR-7515
- hsa-miR-8485
- hsa-miR-892c-3p
- hsa-miR-9-5p
- hsa-miR-922
- hsa-miR-942-3p
- hsa-miR-943
- hsa-miR-98-3p
- hsa-miR-98-5p

microRNA set: retinal dehydrogenase activity (GO:0001758)
